# PTW/PP1 phosphatase complex (GO:0072357)

Organism: Rattus norvegicus
Source: miEAA, GO Annotations indirect mature

microRNAs (1):
rno-miR-133a-5p
